superficial stratum of POH
Mus musculus (genes given as human orthologs), Harmonizome dataset Allen Brain Atlas Adult Mouse Brain Tissue Gene Expression Profiles

Set type: tissue
Association: gene-tissue associations by differential expression of gene across tissues
Measurement: gene expression by in situ hybridization

High expression (1644):
FPGS, LITAF, BCL3, DLX4, ADGRG2, SKIC2, EPPIN, ZNF672, SACK1B, CLDN22, HAUS1, LOC152586, NPL, PEX12, FANK1, NMUR1, COMMD10, SNRPB2, CELA1, CFAP410, KCNIP1, CREM, RALGPS2, SRSF3, ADPGK,
MSX2, REPS1, PTGR1, SLC27A5, MMP1, PAH, CD209, HPSE2, SNU13, EIF4G2, SLC1A4, E2F7, TMEM144, CLN3, THBS2, CNTF, NTRK1, ARCN1, ALG10, PTH, MRPL51, PHF12, MED22, PXMP2, EVL,
RPA3, IRAK1, SOFU1, MBNL3, SOST, DMAC1, POU2AF2, PSMC3IP, EBP, KIN, INCA1, TESPA1, GPATCH2, SH2D3C, GDPGP1, MYCBP2, CISD2, PICALM, SLC5A2, ZMYND8, MED7, C1orf174, AEBP2, POLR3H, KLHL20,
TMEM88, GNAI3, PEBP4, REG4, LBH, LMCD1, MYH3, SV2A, GBP4, NR1H3, UQCC4, RTCB, PLEKHA8, DDHD1, LEMD3, ZFYVE21, CD53, POLA1, SLC13A1, WDPCP, HELQ, FKBP2, DENND3, RPS26, CFH,
ATP6V0A4, RIT1, PHF5A, NOP53, UBE2F, SAMHD1, CNPY3, COL13A1, BORCS7, DTX3L, IL17B, SVBP, D2HGDH, RFX2, PTPN13, AVP, COL4A4, LGALS4, CCDC198, SHLD1, SSC5D, SCARA5, PLEKHF1, TMEM208, NIPA2,
SLC6A18, POLR2B, TMEM71, TRPM5, HTATIP2, MAGEB16, MEGF8, TAS2R7, NUBP1, SLC25A34, ZNF143, DOCK2, SPATA16, JAGN1, FZD6, ADAMTS18, ATP7B, GUCA2A, PCDHB14, GNL3L, CDCP1, SH3KBP1, GPAT2, KIF15, CTF1,
LCMT1, POLR1G, SYNGR4, HAUS4, PCDHB2, SECISBP2, TINF2, PAFAH1B2, TRAPPC6B, HAUS8, XRCC4, PPP4C, PACRGL, SFPQ, ATP6AP1, THBS1, ATP6V0A2, ERN1, NIBAN1, RGMB, IGF2BP1, IDO2, CWC15, CYP1B1, ST6GALNAC1,
TMEM168, LSM10, ITPRID1, DEPP1, PLBD1, EBF2, HR, ADI1, NEURL4, ZNF436, SYTL3, IL13RA1, NFU1, NSL1, CYP11A1, MICOS13, SLC10A5, KRT25, NEK5, CERT1, H2BC10, IFIT1B, LENEP, CYC1, MIS12,
LRRC40, HCK, ZNF217, ANAPC5, CDX1, FXYD6, CCT6B, LAT2, HABP4, NANS, MATN1, AIMP1, ATXN1, TASP1, MKLN1, FAM135A, POFUT3, ZFP36, PNPLA2, NPC1, DCAF17, LY86, SLCO1A2, CLMB, RPL23,
ADD2, AP4M1, DHX57, RASIP1, NR2E1, NUDCD1, CRIPTO, TGFB1, TOE1, SLX4, QPCT, TMEM201, TWSG1, CD163, CEP192, PLB1, DSG3, FBXO9, MOB3C, GUCY2D, MTA1, ATP6V1G3, MEF2B, ABT1, LMTK3,
DCTPP1, CD3G, C17orf58, B9D1, STX2, ATF4, SLC4A1, STX12, SLC38A7, METTL22, SORCS3, PSME2, PRG2, CHGA, CDHR5, SARNP, EAF2, BSG, KIF18A, KDF1, STK40, GNGT1, DRAM1, ARL6IP1, IL18,
ZBTB48, EPS15, MACC1, EXOSC5, ZBTB18, ZNF250, MOSPD1, SAP130, TXNDC11, CCNB3, SFTPC, DPEP1, AAR2, FIBIN, TMEM125, DYNC2LI1, PLA2G4B, HACL2, CXCL13, STAT5B, TRAPPC2L, NR2C1, IFT27, NHERF4, TMEM38B,
HOXC11, ZDHHC19, STAMBPL1, CES4A, NAA35, PUDP, USP21, EMD, PSMB8, MTMR4, SPZ1, CPT1B, TRMT2A, TAPBP, LYRM2, SLFN5, EPO, TMPRSS11F, C2, PAPOLA, CNGA2, C1orf210, PPP6R3, TAAR6, HEY1,
ARMC3, TMEM121, TMEM11, UBE4A, CD79A, LEFTY1, PRELID3B, VSIG4, TRMT1L, THAP7, CYP8B1, ZNF367, INSL5, CORO1C, WDSUB1, CNTROB, RPL18A, NEUROG3, TMED3, VWA5A, RPS6KA6, MFAP5, ARL6, UBE2Q2, PKHD1,
LIMD1, NECTIN2, P2RY12, GPR62, STMN3, JPH2, COQ5, TAL2, MTTP, ACOT9, ETFDH, NDUFAF4, IMPG1, DGUOK, DDO, NFKBID, PDIA2, RAB38, LOC81691, ACVR1C, STK11IP, TLX2, BRD7, MFSD6L, LGALS9B,
ACTN2, SPARC, CASTOR1, AAAS, C9orf78, PDIA5, TRIM39, CD320, ACAP1, PBRM1, BPIFB1, RNASE13, CHD4, OXA1L, CENPN, GUSB, PRND, EIF3B, HEATR6, HIRIP3, RRH, SLC6A11, CYP4A22, ARAP3, NAGA,
GDPD3, MARVELD2, B3GNT7, TMTC2, TMCO4, NUPR1, TP53BP1, SLC16A14, ABHD4, ANGEL1, SUSD1, CLSTN3, TMPRSS11D, SYNGR2, WIPF2, CAV2, ZDHHC1, MDFI, GALK2, CPA4, CIMIP6, BOLL, PIGF, TANGO2, ATP5MK,
CDC20, PAX9, AMDHD2, UGT2B17, HHAT, KLKB1, BAZ2A, ALX3, APBB1, EIF3D, ACTL6B, CYP26A1, SMIM8, TUFT1, ING4, CD300LG, FCGR2A, TFAP2C, CD2AP, CAPS2, TMEM40, MED16, RWDD2B, SERPINA5, GREB1,
C6orf163, YTHDF3, STRIP1, KMT2B, APOBEC3B, HEMGN, TAOK3, MRPS18B, PSMD10, BLTP2, CD226, IL23A, DNLZ, MTHFD2, BTG4, UBE2L6, ZC3H10, TNFRSF17, KRCC1, ERLEC1, VPS37A, TBX2, PIGY, UGT3A1, TNFSF14,
SERP1, C19orf25, ADRB2, TTC36, RAB27B, OXT, GSTO2, TGFBR2, DYDC1, PPM1G, MPG, ARL8A, TMEM176A, DNASE2, PDZRN4, OSTC, MCAT, ID3, FAM110A, INPP5F, FBXO4, B3GALNT1, SLC7A6, NAT1, SNTG2,
NTMT1, NT5E, RBP3, LEPR, USP16, CRBN, FANCC, NOL6, TCF21, RTN4RL1, PHTF2, ZNF354C, UNG, EMC9, TXNDC5, RPL35, ARL2BP, AP1G1, ERAP1, DCPH1, CYB561D2, GRHPR, ALKBH5, BIK, DCLRE1B,
CD300LD, FAM219B, AOX1, TNFRSF12A, MTMR9, COX17, TES, EIF5A, MTMR10, FNDC3A, SELENOV, HYKK, SCFD2, ZNF91, ARHGAP22, SEC31B, SDHAF2, MEGF6, KCNQ1, ENG, C12orf56, MVP, CST7, HAL, OR10P1,
DPYD, TMEM86A, RAB39A, FBXO32, DMRT1, DYM, IDH1, DCAF12L2, BTC, RTL4, CYB5D2, PLA2G4F, NAPRT, ESCO2, CD79B, NDN, FBXO6, PAFAH2, CIAO3, PSKH1, CCN5, ARMCX2, RPAP2, BEX3, HYAL4,
FAH, MORN1, SH3YL1, AGPAT1, SUGP2, ITGA2B, RAB7B, SLC66A1, LRRD1, TMEM221, SIGLEC10, ZBTB7B, AIRE, RTTN, C11orf86, WDR45B, AP1S3, GLMP, TMEM79, ANKRD46, RPS13, PRRG4, CD5, SLC19A1, B2M,
PTF1A, KREMEN1, NANOS2, SLC26A6, CYB561D1, NTSR2, NR3C1, RPTN, AMHR2, PLEKHB2, RCC2, CSPG5, B4GALT3, ACCS, EDARADD, ZNF707, EXOSC3, ABHD14B, SIL1, CINP, TRAFD1, MAGT1, SCAMP3, ZFYVE19, AREL1,
XIAP, SLC2A9, CMPK1, ASPDH, SPHKAP, DZIP1L, FBXO2, DHRS13, CD200, AKT1, FAM178B, MTHFD1L, FXYD4, PMEL, LRCH2, BMP15, ALDH18A1, S100A8, PSEN2, BAZ1B, GATA6, HACL1, UNC119, UPK1B, KRAS,
ARL10, PSAP, NUB1, SLC26A8, GJB6, CCN1, CCDC47, FRG1, MATCAP1, DNAJC28, HMG20A, MCM4, VCL, FOLR2, ACSM3, CCSER1, TRIM68, HK2, OR6K2, SLC24A1, SRBD1, BSND, SH3PXD2B, DCXR, CDK5,
SSH1, IFI35, CNGA4, RBM17, LRIT1, FXR2, TRPT1, VAT1, PRR16, CNPY4, BRCA2, TBX19, GPR107, IGFBP7, MAPK6, NCKAP1L, PLCD1, GOLPH3L, GLYR1, ZG16, GPR61, MRPS21, RAB21, ICE2, CEACAM19,
RIOK1, PXMP4, APPBP2, RRP7A, MELTF, C2orf76, IRF2, RFC1, ANO1, XXYLT1, TIMD4, ARSK, MGAT1, MGP, LSM2, PRSS23, ANGPT2, ZNF664, NBAS, FGD6, UBN2, CIDEC, NCSTN, TCAP, FLI1,
PAQR5, ZWILCH, GDF5, OR1D2, CDH26, UBA1, WDCP, UBL5, MLC1, WNT6, MARCHF8, FABP12, PHF23, AGMAT, C7, ATG7, METTL21A, ACTR6, PLA2G3, ADAMTS9, FLNA, CD36, ADAMTS7, MIER2, HMG20B,
GSTA3, VMA22, CLCA1, BTNL2, MRGPRX3, TMA7, PTDSS2, EMC6, UBXN2A, ME2, RHPN1, SHARPIN, DAXX, NATD1, ADHFE1, ABCC12, DDX20, CP, TK1, C9orf43, ADCY10, RPL8, APLF, GPR55, DRAM2,
CSTF2, S100A9, RALA, RNF133, CDKAL1, VSIG10, MFAP4, NICN1, LDLRAP1, DRD3, CAPN9, COX6B2, RNF10, TEX46, INHBC, FAM114A2, SSC4D, FHDC1, CYP4F22, ACOXL, RGS18, MIXL1, NCF4, RFC4, USP1,
ERCC6L2, TMEM106A, BORCS6, ZC3H12B, NTN4, RANGAP1, CNOT3, PELI1, PARVG, DNAJB4, PRMT1, NAAA, SLC4A11, NUDCD2, MED27, CNTRL, OC90, RNASEK, SHROOM1, KPNA7, BNC1, RNPS1, LOXL3, NDUFB4, EML3,
SH3TC2, ATF7, SLC9A8, RALBP1, OR8I2, WIPF1, STC1, CALHM5, BROX, CCL20, CMTM3, HUS1, SLC16A13, ARIH2, CSRP1, TENT5A, PRKD1, ACADS, PDYN, RPS19, TRIAP1, IRF1, TMEM101, NOC3L, PLPP2,
TRPC5, TFB1M, LRRC14B, PEX6, STN1, TRPC6, OR2T6, DPY30, SULT1B1, GABPB1, LZTS3, NFKB2, NUDT11, ANGEL2, HAPLN1, PSMB11, LYRM9, SLC3A1, PCNX1, EZH1, CCDC181, DCT, SYTL1, SPEF1, PLSCR1,
CEACAM1, ADCYAP1R1, OAS1, S100A6, ACBD6, CFAP20, RSPO4, RBM12, WBP4, PHETA2, CCL19, ARHGAP44, ERLIN2, GPR18, HOXD4, EIF3A, RRAGA, CLCN3, ZBTB38, R3HDML, PLEKHG2, DHRS7C, CENPT, OR2C1, MYL9,
SSH2, TOR4A, ZNF22, PLLP, HSPA2, TSPO2, ST3GAL1, PLSCR4, CMSS1, DNMT3L, OSR1, VWA1, TRMT1, BRPF3, SIX5, RAB8A, CTSC, FAM89B, SDCBP2, ZNF275, KRTDAP, PSMG3, STX19, CZIB, IP6K2,
CERS5, P3H4, CHTF18, HSF2, ZPR1, HGFAC, RPS16, SLC16A4, BCS1L, FABP1, RFX1, JARID2, JUNB, POLR3E, NRARP, LINS1, ASPSCR1, RGR, FAM167B, GPER1, LOC101929469, TINAGL1, ECSIT, NXF1, RGS3,
PLCD3, ZC3H12D, DDIT4L, MAT2A, RNF40, UBE2A, NEK6, SPRY4, MOGAT1, PCBD2, NOL8, SFT2D2, TIMM10B, CHRNA9, ATL2, USP53, PCDHGA6, TCEAL7, GLI2, PUS10, TDO2, ASIC2, FOXD2, RPAIN, FBLN2,
ANKRD49, TIMM50, TUBG2, KATNAL1, EFEMP1, ENTPD2, SCAMP2, SULT2B1, GSX2, MEOX1, AP3M1, COL9A2, HSPA13, MYO1C, SLC28A2, ASAH1, NUP42, PPP1R26, EMP3, CLEC12B, ANKRD33, NANP, A1CF, RTN4IP1, STXBP1,
TSSC4, IPO13, TSPO, TSR3, MYADML2, NMI, AGR2, IRF4, SERPINA1, TMEM52B, CDT1, KLHL5, NUF2, CPA1, RPS12, MMP3, TSACC, TMEM65, SLC26A11, CCDC106, ITGB1, CFTR, PIGS, YIPF4, RPS15,
ABCA12, LCN12, HSPG2, AGER, MATCAP2, GNB1L, PTTG1IP, NLE1, LRRC58, MS4A13, RHBDD2, CMTM8, CALML4, ANKRD23, STPG4, UBE2T, SLC35B2, MCCC2, HARS2, GNGT2, HSPB1, CNDP2, NHLH2, TADA2A, PRR5L,
HNF1B, TMEM68, ALDH9A1, FAM53A, ACSM4, MZT1, IL1B, PDE10A, MCM5, STK38L, ZFP41, EEF1B2, PDPN, PNOC, CHIT1, SNX3, LPAR2, GSTP1, ALKBH3, SMS, GNA13, PDS5B, FAIM2, IRGC, FANCB,
CIMIP4, CRYBB3, SLCO2B1, REEP5, C1orf35, LYPD3, PSMB6, CAVIN1, COMMD1, UFSP1, LRRC8D, OLFML1, ZDHHC4, EPB41L5, NXPH3, STMN4, PTPN23, ACTN4, OR4K1, CASP8, FDPS, DRD5, GOLIM4, KATNBL1, CD302,
SATB1, IFRD2, ATAT1, KCTD21, DNAAF11, PADI6, ACTR5, DDI2, IL36R, DENND10, MANSC4, BIN1, TATDN1, ENTPD6, FBXO43, PCDH8, PLA2R1, KLF4, RBMX2, BRS3, PEAR1, PRDM9, LAMB2, BAG4, KDM5D,
TRIM50, CDNF, NADSYN1, APOOL, MEI1, CST6, TMEM220, GSE1, SSUH2, CD38, RIN2, SLC7A11, CCL21, MSL3, SLC17A2, ITGA10, IL17RE, PDE6A, EPHA6, SPRYD3, KRT15, UBE2D1, SAP18, FGF9, CFAP418,
TMEM218, TUT7, LHFPL4, PPCDC, BNIPL, TEX28, CACNG1, RNF180, NLRC3, PRAP1, FTH1, JAZF1, FXYD5, TELO2, MT-ND3, CD46, TMEFF1, ABCB7, BAZ1A, SEMA5B, BMP5, RNF130, CNTN6, ACR, GMDS,
ZIC5, HOXB6, N4BP2L2, TTC24, ARG1, BABAM2, DIS3, KCNJ8, MYCBP, EBI3, TMCO5A, SLC22A24, CATSPERG, GPR37L1, MST1, GGH, HSDL1, MAP2, SLC23A1, CDC25C, PIK3R6, HTR7, OR4M1, FZR1, TNN,
ARID1A, PSD, CYP3A5, EPCAM, CTNS, FURIN, AMFR, DNMBP, CSNK1E, GPX7, GOT1L1, MSLN, CXCR2, NUP35, PKN2, FADS1, WNT1, SREK1, C5orf46, UNC13C, CDKN3, GPR19, CARF, STAB1, SIX1,
SOX21, MRPL46, SACK1C, LOC100505478, HNRNPDL, ALDH1A1, LIN37, IKZF1, IL38, PAICS, BDNF, OBP2B, NMRAL1, AFF4, BCDIN3D, ABCB4, ZNF646, KLF3, COL6A1, ANXA2, CHRAC1, PDLIM5, ADAMTSL5, VWF, C2CD4C,
SARDH, UNK, CHCHD6, SPINDOC, PATZ1, TXNRD2, CER1, PCSK4, NDUFAF1, TMC8, KLHL29, RS1, TMA16, PDGFD, COMMD3-BMI1, HFM1, CTBS, MMP13, PRSS50, CPSF4L, OLIG2, PDE1C, MARCKSL1, SP1, MAGED2,
RPS28, IDNK, CIDEA, METTL25B, MSH5, CTSG, MTARC1, SPEF2, PHKA1, NEK2, MRPS23, AGTR1, RAP1GAP2, CD300E, CMTM4, CRTAP, NRG4, FLRT1, PRPH2, MCPH1, PGD, PTPRS, PRKRIP1, SPTLC1, ANKLE1,
SLAMF7, COL6A2, ADAT2, EDN3, IL10RA, CNN1, TMEM91, FANCE, OAZ1, VPS28, BCL9L, HLTF, RBBP8, RGS5, RBM34, KYNU, WDR31, ZFAND2A, GARRE1, LTB4R, HP1BP3, ASPG, TTLL6, MS4A7, MAJIN,
TRIM21, CDH3, TMEM164, DBNL, MIA2, BRD3, UBD, PAPSS1, HMGCL, SHMT1, ACTBL2, PRKAB1, RPL6, SBSN, SPATA9, SUPT5H, ALG9, AFG3L2, PKIG, COL4A3, POLQ, GRB7, TMEM253, NT5DC2, NRSN2,
SYPL1, MKNK1, FASTKD5, TEX11, FBLN1, NACA, SET, KLK3, IDI1, PARP12, ESR2, LDLRAD3, RXRB, ARMH3, WNT4, PCBD1, MARK3, TEX47, RBM48, NPC1L1, DTX2, FAM50A, ORC5, AHR, CBX7,
IAPP, LPAR6, RNF144B, HMCN1, MTIF2, HDGF, ARMCX6, GGCX, POM121L2, PCYOX1L, SLC30A2, ANXA1, MMP15, MZT2A, PLP2, ZNF726, BAIAP2L1, AKR1D1, PHPT1, ITGAL, GPR84, RPS14, HSPB7, TMCO6, GPN2,
UGT1A3, CCDC54, ARHGAP35, LRIF1, KCNE4, EVPL, WTAP, CMKLR2, ZNF383, ABCA3, ANKMY1, FZD2, PIK3IP1, FIRRM, MBOAT2, MEST, PTGES3L, EGFL8, SLC25A32, SLC51B, DPP3, LAP3, SMYD3, HSPB8, TCEAL6,
TOM1, BIRC5, F3, KCNV2, RIOK2, RTBDN, NANOG, VAT1L, CCDC18, REC114, SDS, GRIN3B, RASSF1, SLC39A2, NOP9, JMJD8, IL17RD, LMAN2L, JUND, LIPM, COL5A2, AMBRA1, UACA, TSPYL4, ZNF518B,
PUM3, CHEK2, KIF22, MACIR, BPNT2, NUSAP1, LRTM1, COX10, TMEM116, WNT8A, UQCRQ, ALG8, FLOT2, ACTL7A, TXNRD3, C1S, FAABTP, KCNC4, GLE1, TMEM231, TRIM47, ALKBH2, AQP7, FKBP10, RFC3,
CRYZ, ZNF446, OR51E1, ELK4, FEM1A, UBA7, CREB3L2, ERLIN1, CD300C, EQTN, ENPP1, PRPSAP1, ENAH, MORC4, TFPI, LLGL2, COL22A1, MLANA, CHST4, NFIL3, PPEF2, RSU1, ABRAXAS1, SEZ6L, MLPH,
PTGES, EGFL7, GTF2H2, TMEM17, PLA2G2C, SOX17, DNAJC5G, CASKIN2, RNPEPL1, YOD1, TAS2R40, NUCB1, PLPP5, F2, TROAP, NFATC1, PABPN1L, MANSC1, RCC1, EIF4A3, SYNGR1, TBC1D16, DVL1, OMA1, TEK,
RADIL, RNF185, TMEM163, ARID1B, ARX, DMWD, ANKS4B, SULT1C2, BPIFB6, GPR146, HEYL, CA3, MST1R, TBX15, KCTD6, CAPG, ZNHIT1, NR2F2, RABL3, ALG2, CAV1, CENPM, C11orf65, RGS10, CYP1A2,
IL21R, PROM2, CDPF1, CAPN13, SESN2, CGAS, GSN, MANEA, TAAR5, ZNF76, SSBP4, ADAMTS1, SEC22A, UBL4B, MYO5C, VSIG1, POLM, SECTM1, ATXN7L2, SEC31A, LTBR, MUC13, ACOT8, ZSCAN5B, BPIFA2,
POP1, ANKRD65, SLC8A3, IL17RB, BCL2L10, EEIG1, FKBP9, ZDHHC11, MRPS28, G3BP1, OR10Q1, SMYD4, GGT1, PDE6D, RHOC, MOCOS, TNK1, BICRA, RPE65, PKP1, ANKIB1, LGI4, ZNF648, RNF170, ATP6V1H,
GULP1, TM7SF2, PAQR3, SIRT3, ZSWIM3, ST8SIA2, MORN3, HAO1, PDK3, EPPK1, INIP, AEBP1, PRCC, SRMS, SPESP1, RNPC3, RHBDF2, MAFF, MAPKAP1, DCTN2, BPIFA1, NDC1, SLC2A2, MYO1D, PLA2G15,
INSRR, SEC16A, CCRL2, ZNF623, SLC5A12, PRELID1, PSMG2, VPS37C, NETO2, NUCB2, GLP1R, ARHGAP4, IFT70B, ZNF449, CD47, ADAMTS5, STX17, CCNA1, PRR23A
